Organism: Rattus norvegicus
Source: miEAA, GO Annotations indirect mature

microRNAs (7):
- rno-miR-1-3p
- rno-miR-101a-3p
- rno-miR-181a-5p
- rno-miR-30a-5p
- rno-miR-30b-5p
- rno-miR-30c-5p
- rno-miR-34a-5p

microRNA set: copper ion binding (GO:0005507)
